microRNA set: phosphatidylinositol 3-kinase signaling
Species: Homo sapiens
Database: miEAA, miRPathDB GO Biological process mature

microRNAs (37):
- hsa-miR-199a-3p
- hsa-miR-126-3p
- hsa-miR-152-3p
- hsa-miR-206
- hsa-miR-105-5p
- hsa-miR-494-3p
- hsa-miR-21-5p
- hsa-miR-138-5p
- hsa-miR-146b-5p
- hsa-miR-205-5p
- hsa-miR-451a
- hsa-miR-128-3p
- hsa-miR-125b-5p
- hsa-miR-155-5p
- hsa-miR-199a-5p
- hsa-miR-130a-3p
- hsa-miR-378b
- hsa-miR-193a-3p
- hsa-miR-34a-5p
- hsa-miR-34a-3p
- hsa-miR-518c-3p
- hsa-miR-146a-5p
- hsa-miR-301a-5p
- hsa-miR-29a-3p
- hsa-miR-22-3p
- hsa-miR-125a-5p
- hsa-miR-221-3p
- hsa-miR-143-3p
- hsa-miR-200c-3p
- hsa-miR-203a-3p
- hsa-miR-133b
- hsa-miR-145-5p
- hsa-miR-422a
- hsa-miR-214-3p
- hsa-miR-27a-5p
- hsa-miR-29b-3p
- hsa-miR-135a-5p
